Gene list: Mouse Motor Cortex-cluster-Layer 2-3 Glutamatergic Neuron, Intratelencephalon-Projecting 3
Species: Mus musculus
Database: Enrichr library Azimuth 2023
Set type: marker genes of a cell type
Resource: https://azimuth.hubmapconsortium.org/

Genes (9):
Cdh12, Cntn4, Dscaml1, Gpc6, Lrrtm4, Pcdh9, Sorcs1, Sorcs3, Tafa1
